Organism: Homo sapiens
Source: ChEA3 tissue library, endocrine glands
Content: genes co-expressed with the factor in samples of this tissue

Co-expressed genes (300):
HEATR5B, ISLR2, FANCC, CFAP206, ZNF260, FBXW12, ADAM3A, RP11-603K19.1, EIF4BP2, ACOXL, FAM227B, DDX50P1, PLPPR4, RP11-465I4.3, IRAK1BP1, RPL12P7, RPL12P26, AC005077.7, C1orf146, AC005740.3, HCN1, NPHS2, RP11-510I6.2, RPL31P50, NR2E1,
ATP8B5P, CLSPN, CEP112, NCF4, SLIRP-OT1, FAR2P3, PRR7, CDYL, TRIM39, NPM3, MALRD1, RPP21, NALCN, KHDC1, NAGK, HACE1, ZNF540, PDSS2, ING2, GSG1, PAEP, PLAC9, RPL7P9, PCDHGA5, RPL10P3,
BST1, CATSPERB, UGT1A1, ACSM2B, ZNF253, MIDEAS, KIAA1210, FAM27E3, PLPPR2, TECRP1, TTC34, CIART, NOL9, GALNTL5, CIBAR1P2, TJP1, KCNAB3, AC009237.8, TTLL9, FAM86DP, RP11-646D13.1, MTMR10, SHISA9, BCORP1, SLC8B1,
NR1I3, EIF3EP2, STOML1, ZC3H12D, TNNT2, C20orf144, TMEM119, PARP11, MS4A7, CCL15, TPP2, AC013262.1, ZBTB37, CD27, ZNF880, ZNF8, GCSHP5, RP11-805L22.2, GPR82, PPP1R27, MICB, NTAN1, THAP9, MKNK1, ANKS3,
INPP5E, ALG11, SPATA32, ZNF157, LZTS2, RP11-169L17.3, GCSH, GPATCH11, STRN, MNS1, WFDC8, SLC9A4, GS1-184P14.2, PLA2G4E, SLC68A1, RPL34P31, BRD4, POLR1D, RPL12P1, AJUBA, RPH3A, WDR59, PACS2, SLC36A3, IGFLR1,
NAPG, VWA5B1, ISG20, NUP43, RP11-77I22.4, ZNF500, GNG7, TRMT2B, ARFRP1, PARPBP, TENT4B, AGMO, C12orf43, PPIAL4G, LHX9, ZNF876P, ZNF268, HSD17B7, WDPCP, BRIP1, MARCKSL1P2, IQANK1, RHOXF2, GPR137C, RNF121,
CDKAL1, HELB, EIF2AK2, PLEKHS1, EXPH5, AACS, FARSB, ITGAD, SHANK2, DNAH17, ZNF212, AARS2, DTD2, POU5F2, KATNIP, LIN28B, PDZD7, FCN1, AC007679.1, KLHDC8B, APBA2, ZNF576, CNTLN, SFXN1, ADAM22,
RP11-621K7.1, TYW2, LRAT, PFAS, COG1, HAX1, LYPD3, SLC35F1, CDH7, FFAR2, RP11-153I24.5, SSH2, DCLRE1C, CTSO, SKINT1L, PUS7L, FRY, CLVS1, NUDT21, UBE3D, TTLL7, SPTLC1, SRARP, LRCH3, GRM6,
LRRIQ1, HACD1, RPL34P27, FASTKD1, NUDT7, RPP14, HVCN1, UTP6, APOL4, SRGAP3, P2RX5-TAX1BP3, SPECC1L-ADORA2A, CASP10, ZSCAN25, SLC44A5, INSYN1, ZNF66, DGKB, MYO3B, AC136289.1, ARLN, TMEM131L, MINAR2, PURA, KLHL6,
TECR, CSF3R, CORO2A, SRSF8, EP400P1, PAPOLG, PPIAP11, MECR, PPIP5K2, SERAC1, TRMT10B, RSF1, TMEM169, ZNF587, ANKRD36, ACTR10, PXYLP1, CFAP299, DFFA, RPL7P23, ZNF776, CMBL, RGMA, QPCTL, NIPAL1,
RPL32P3, NR2C1, NME6, CREG2, CYP8B1, HERC2P9, RP4-569D19.5, LRATD2, ALOX12P2, FOXP2, MTBP, WNT2B, PINLYP, ZNF674, NBEAP1, ATP1B2, OPHN1, CYP2B6, CDKL5, CCDC141, SLC35B4, TANGO2, UBR1, CYSLTR1, ZNF724,
RP11-51O6.1, CARD19, KCNE3, SAG, RNF220, LNX2, WHAMM, ATP6V0A2, PCNX2, ANK1, PNLIPRP1, SPPL3, LETMD1, DENND4A, RDH13, ZCCHC9, RERG, FLACC1, SBF2, SCIMP, IPO5P1, MED22, SLC60A1, TMEM161B, HECW2

Transcription factor: KLF8 (KLF transcription factor 8)
